Organism: Mus musculus
Source: Gene Ontology annotations
Aspect: biological process
Evidence codes: IEA electronic annotation; ISO sequence orthology; ISS sequence or structural similarity

Genes annotated directly (1):
- Inhbb (inhibin beta-B): involved in, ISS; IEA; ISO

GO term: negative regulation of hepatocyte growth factor production
Any process that stops, prevents, or reduces the frequency, rate, or extent of hepatocyte growth factor production.
Identifier: GO:0032686
Synonyms: down regulation of hepatocyte growth factor production; down-regulation of hepatocyte growth factor production; downregulation of hepatocyte growth factor production; negative regulation of HGF production; negative regulation of scatter factor production
Parent terms: is a negative regulation of cytokine production; is a regulation of hepatocyte growth factor production; is a negative regulation of protein metabolic process
Regulates: negatively regulates hepatocyte growth factor production
